Gene list: flagellated sperm motility (GO:0030317)
Species: Drosophila melanogaster
Database: FlyEnrichr library GO Biological Process 2018
Set type: genes annotated to a Gene Ontology biological process

Genes (19):
CG32819, CG3085, Ntl, Dpy-30L2, CG32820, ana1, Zmynd10, lobo, Roc1b, Dnaaf5, Gas8, jar, Dnaaf6, Pkd2, Tektin-C, JYalpha, asun, Tektin-A, mip120
